# FOXO1 (forkhead box O1)

Organism: Homo sapiens
Source: ChEA3 tissue library, pancreas
Content: genes co-expressed with the factor in samples of this tissue

Co-expressed genes (300):
IDS, NRCAM, NR3C2, DNAJC6, MFSD6, SCG3, ANKH, GABRB3, EPB41L3, SNAP91, SEC24D, RCAN2, FMN2, JAZF1, MEGF9, TUNAR, SYN1, PCDHGA2, CREB3L2, INA, AKAP11, ELAPOR1, SYT11, MEF2A, MAP6,
ST8SIA3, ATP6V1B2, UBL3, SIK3, AMIGO1, RCAN3, TMX4, GNG2, ZMYND11, PJA2, MYO1D, ENPP2, TSHZ1, RGL1, GNAS, PPP3CB, PARM1, TMCC3, PLCXD3, ARMCX4, KIF5C, MAP2, SH3GL2, PPP2CB, UNC13A,
SEPTIN3, AFF1, RAB27A, EIF4E3, MARK1, SCARB2, DACH1, TMOD2, GAD2, ATP6V0A1, VWA5A, RAPH1, TMEM178B, CYB561D1, RNF6, SYT13, PCSK2, NR3C1, KIAA0319, SLC4A10, DYNLL2, SCAMP5, CREBL2, HIPK1, BICRAL,
ANKRD34C, SCG2, KCND3, TAPT1, GPR27, NAP1L5, SIK2, BMI1, ARL15, UBR3, RAB39B, GGA2, BACE1, SEMA6D, KIF3B, MARCHF8, NFASC, SLC23A2, SLC6A17, PGR, SYT7, CERK, SMARCA2, LONRF2, ZFP28,
SHISAL1, VPS37A, RNF180, NAP1L2, KIAA0408, STXBP1, PNMA1, PGRMC2, PKD2, TXNDC11, JAK1, SLC7A8, PAPSS2, WI2-1896O14.1, RASGRF1, ZHX1, PCDHB4, DPP8, MGAT4A, PPM1E, RYBP, MTMR7, SOS2, GPRASP3, COBLL1,
PPM1L, MAFB, GABRG2, SNX29, MEI4, ZDHHC2, SUSD6, KLHL2, LRRC4, SGPP2, NAPB, PDE8B, VAT1L, EPC2, WASL, CALM1, CRMP1, ARNT2, ELMO1, AFF4, SYBU, SLC30A8, TMEM200A, ENAM, SLC7A2,
MTMR3, TSPAN7, GLIS3, UBE2J1, SORT1, TOX, ATP9A, RTN1, TRIQK, RNF19B, KLHDC10, GNAO1, ACVR1, SYT4, CACNA2D2, TMOD1, LIG4, UFL1, RP11-554D14.2, LDLRAP1, KIF13A, CPNE3, ADCY1, PAM, ABHD2,
DCAF10, YPEL2, UBE2QL1, PRDM4, NCOA1, PABPC1P4, CPE, ABLIM1, HCFC2, BCL2L2, NOL4, APC, PAFAH1B1, CNTN5, GNAQ, GNG4, SOCS5, SESN1, G3BP2, EPM2AIP1, SPRYD3, TMED8, TNKS, RAB9B, CERKL,
MTSS1, KIDINS220, TBC1D9, CCDC47, HOOK1, CACNG5, TRAF6, PCDHB10, PALM2AKAP2, LMBRD1, CASR, ZFP3, LMO2, XKR7, GPRASP1, CSDE1, SUCO, KCNMA1, SEMA5A, TNKS2, SLC22A15, CERS6, SH3GLB1, DIP2C, HS6ST3,
MAP3K2, CPNE4, CLCN4, RP11-554D14.4, ARHGEF3, SGCB, USP38, NAP1L3, ATOSA, HADH, PCDHB7, XPR1, IGSF11, EDIL3, NEXMIF, FBXO25, SPECC1L, TAB2, NUDT3, SHISA6, CHRNB2, AKAIN1, CPLX2, NLGN1, AFTPH,
SV2A, TP53INP2, ARHGAP24, PCSK1, ZCCHC18, NCKAP1, KIAA0232, TMEM167B, RP3-403A15.5, TMEM63C, PITPNA, SEC31A, APH1B, PCDHA3, UNC79, NBEA, HMGCLL1, MAP7, GCG, CYP2U1, RCBTB1, MAP1A, FRS2, GLP1R, TSPYL5,
PNMA2, MXRA7, AP5M1, MACO1, PDZD8, SSR1, DYRK2, CDK5R2, KIF5A, MTUS2, ENPP4, MAGEL2, LIMCH1, SETBP1, BRAF, GPR158, PCDHB15, MAN1A1, TRIM9, ERO1B, GALNT8, CPEB3, KLHL42, CCDC149, RAB14
